# korean hemorrhagic fever

Organism: Homo sapiens
Source: Harmonizome dataset DISEASES Text-mining Gene-Disease Association Evidence Scores
Set type: disease
Association: gene-disease associations from automated text-mining of biomedical literature
Measurement: association by text-mining

A hemorrhagic fever with renal syndrome that results_in infection located_in kidney, has_material_basis_in Hantaan virus, which is transmitted_by the eurasian field mouse, Apodemus agrarius, or has_material_basis_in Seoul virus, which is transmitted_by norwegian rat, Rattus norvegicus. The infection has_symptom headache, has_symptom back pain, has_symptom abdominal pain, has_symptom fever, has_symptom chills, has_symptom nausea, has_symptom blurred vision, has_symptom flushing of the face, has_symptom redness of the eyes, has_symptom rash, has_symptom low blood pressure, has_symptom acute shock, has_symptom vascular leakage, and has_symptom acute kidney failure, which can cause severe fluid overload. (Human Disease Ontology, DOID_0050200)

Genes (13):
PRNT, SHKBP1, LDHC, SRSF1, NDUFA5, LDHA, SERPINF2, PLG, SERPINC1, NPPA, F3, F2, VWF
